Abnormal Adrenal Gland Physiology MP:0002909
Mus musculus, Enrichr library MGI Mammalian Phenotype Level 4 2024

Set type: genes associated with a phenotype
Resource: http://www.informatics.jax.org/

Genes (9):
Cadps Chga Clcn2 Cyp11a1 Drd5 Scarb1 Slc17a9 Syt1 Wnt4
